Dysfunction of lateral corticospinal tracts
Homo sapiens, Human Phenotype Ontology gene annotations

Identifier: HP:0007299
Parent terms: is a Upper motor neuron dysfunction

Genes with this phenotype in their diseases (4):
- WT1 (WT1 transcription factor): WAGR syndrome (ORPHA:893, occasional)
- BDNF (brain derived neurotrophic factor): WAGR syndrome (ORPHA:893, occasional)
- ALDH18A1 (aldehyde dehydrogenase 18 family member A1): hereditary spastic paraplegia 9A (OMIM:601162)
- PAX6 (paired box 6): WAGR syndrome (ORPHA:893, occasional)
